GO term: calcium activated phosphatidylserine scrambling
Species: Bos taurus
Database: Gene Ontology annotations
Description: The movement of a population of phosphatidylserine molecules from one leaflet of the plasma membrane bilayer to the opposite leaflet as a result of a calcium stimulus.
Identifier: GO:0061589
Parent terms: is a calcium activated phospholipid scrambling
Aspect: biological process
Evidence codes: IEA electronic annotation

Genes annotated directly (1):
- PLSCR4 (phospholipid scramblase 4): involved in, IEA
